# TIGD2 (tigger transposable element derived 2)

Organism: Homo sapiens
Source: ChEA3 tissue library, osteoblast
Content: genes co-expressed with the factor in samples of this tissue

Co-expressed genes (300):
KPNA6, TCF4, ZNF516, PTPRS, DIAPH2, RELL1, KANSL1, ZNF746, TXLNA, RHOBTB3, UBE4B, RREB1, RP11-449H3.3, SNX27, DENND2B, SLC35F6, RAF1P1, MEIS3P1, FBXO21, PELI2, NUTM2B, RETREG3, TBC1D16, TNRC6B, INSR,
THSD7A, KIF26B, C4BPAP2, RAP2B, AC010240.2, MTMR4, TRIM17, H2AC7, AMFR, RBM15, RP11-154D3.1, NINL, DNM1P47, RLIMP1, MAP3K4, EEPD1, PRICKLE2, RNF213, RPL3P6, RP11-28O3.1, LETM1, EIF4B, CTDP1, CHD6, STK17B,
RP11-16E23.4, MTRNR2L3, EML2, RC3H1, RBM15B, PSMD10P3, SLC35E2A, H2BC21, TCF20, YPEL4, ZBED1, CHD8, MARCKS, ZNF792, GUSBP4, DYRK1A, H2BC4, LBH, TMEM64, AC011295.1, STAT3, KDM5A, ERBIN, MGA, IRF2BP2,
CYP2T1P, NF2, RP11-572F4.1, THRAP3, BANP, CSPG4P11, RP11-8L18.3, RP5-916O11.3, PCDHGB9P, SLC7A5P2, YEATS2, MRPL37P1, PTPRQ, SEPTIN7P1, RP11-467J12.3, DPYSL2, ZNF407, DIDO1, CTD-2146O16.1, KLHL24, GNAI1, EEF1A1P3, H2BC6, DDX18P5, SPATA31G1,
MLLT10, DOCK11, GOLGA3, H4C8, RP11-680G24.4, CEP295NL, SMG1P1, TBL1XR1, H2AC15, SMG1P4, TOR1AIP2, CLUHP3, MYLK, FMO3, FBXW7, ITGB8, RUNX1T1, RP11-307N16.6, CSNK1A1, FNIP1, RP11-613M10.8, C19orf67, MPZL1, ARID1B, UBR5,
IRF2, RP11-532F6.2, TRIM35, TPST1, KCNJ13, DSE, ZNF490, APOBEC4, DHRS3, ABCA5, ZNF460, RP11-795J1.2, GABPB1, ABCA6, MTRNR2L1, FRRS1, OMG, MSL2, SNRPGP18, ACOX1, RP11-3K24.3, HLA-Z, RP4-777G9.1, RP11-410C4.2, HERC1,
RP11-71C5.2, H4C4, RAB37, SAMD11P1, HSBP1P1, HELZ, PTEN, BNC2, ELOBP4, HSPD1P11, CTD-2008O4.1, TAS2R9, ZNF8-ERVK3-1, FOXK1, CHCHD4P5, ARSD, AMBRA1, RP11-277I20.2, RP11-175B9.2, RPS16P5, RP11-631M6.3, CARMIL1, STON2, ZNF462, MTRNR2L13,
TMT1A, CDS2, BRF1, RP11-201O14.1, RPL9P16, RPL13AP17, AC003080.4, RTL1, OR7E13P, RP11-176H8.1, PHKG1, NFU1P2, IL6ST, AASS, PABPC1P1, PDXK, GPR22, RP11-687F6.4, TRAPPC2P2, RP11-5N19.3, OR7E2P, RP11-666A8.11, RP11-445J14.1, BIRC6, FUT8,
RP11-397P13.6, RP11-43D4.2, EVC2, IPO8P1, SMG1P3, ASCC3, SNX18, POMK, CLDN23, SLC16A7, AC004945.1, RP11-574F21.3, ASB13, H4C5, H2AC20, MTRNR2L10, H4C2, RPS3AP42, CTC-527H23.1, AP000857.2, ILF2P1, BMP2K, RP13-461N9.2, LARP4P, RP11-458D21.5,
RP1-34B20.21, SLC25A47P1, KCND2, OR3D1P, RPS26P5, AC083875.2, H2AC21, RTEL1P1, ZNF324B, PMS2P3, AC096949.1, PPP2R3A, PCDH18, BLID, KCNRG, FAM204CP, RIMBP3C, RPL36AP48, SUMO2P14, MARK2P8, DNMT3A, ZBED6, AC004980.7, AC016549.1, RPL17P17,
TRAJ5, MTRNR2L8, TMEM14EP, PPP3CA, PSMD10P1, IGSF10, ACSL5, PAPOLG, RP1-102G20.4, AL358113.1, AC074375.1, STAT5A, SEC63P1, RP11-1415C14.4, RSU1P3, SLC2A3P2, RP11-329J18.4, AC005086.3, CASTOR2, RPSAP6, HLA-DPB2, H2AC4, RP11-21M7.2, CTB-159G17.4, AC093084.1,
SNX2P2, PRR14L, RP4-633I8.3, RP3-453I5.2, ARID5B, RP11-272L13.2, ATP8A2P2, WDR86, RP11-124L9.1, RP11-1264N5.1, RP11-81B10.2, CSPG4P10, KRT8P46, EIF2AK4, RNF169, SHOC1, PCNAP1, EIF4E2P1, RPL7P11, MTRNR2L12, HERC2, RP11-351O1.4, H2AC6, LRIG3, AC004076.9
